# ZD-6169

Organism: Homo sapiens
Source: Probes & Drugs

Targets (8):
- ABCC8 (ATP binding cassette subfamily C member 8): biochemical pActivity 5.52
- ABCC9 (ATP binding cassette subfamily C member 9): biochemical pActivity 5.52
- KCNJ11 (potassium inwardly rectifying channel subfamily J member 11): biochemical pActivity 5.52
- KCNJ8 (potassium inwardly rectifying channel subfamily J member 8): biochemical pActivity 5.52
- PDK1 (pyruvate dehydrogenase kinase 1): biochemical pActivity 5.03
- PDK2 (pyruvate dehydrogenase kinase 2): biochemical pActivity 5.03
- PDK3 (pyruvate dehydrogenase kinase 3): biochemical pActivity 5.03
- PDK4 (pyruvate dehydrogenase kinase 4): biochemical pActivity 5.03
